NONHSAG004866
Homo sapiens, miEAA, NPInter mature

microRNAs (99):
hsa-miR-208a-3p, hsa-miR-548z, hsa-miR-511-5p, hsa-miR-5696, hsa-miR-320b, hsa-miR-320d, hsa-miR-335-3p, hsa-miR-25-3p, hsa-miR-324-3p, hsa-miR-199a-5p, hsa-miR-208b-3p, hsa-miR-587, hsa-miR-130a-3p, hsa-miR-3680-3p, hsa-miR-3187-5p, hsa-miR-488-3p, hsa-miR-301b-3p, hsa-miR-5700, hsa-miR-3129-5p, hsa-miR-4774-5p, hsa-miR-3925-3p, hsa-miR-616-3p, hsa-miR-29b-1-5p, hsa-miR-3937, hsa-miR-6511a-3p,
hsa-miR-4495, hsa-miR-630, hsa-miR-1252-5p, hsa-miR-519b-3p, hsa-miR-3666, hsa-miR-136-3p, hsa-miR-205-5p, hsa-miR-4517, hsa-miR-2467-3p, hsa-miR-199b-5p, hsa-miR-4668-3p, hsa-miR-367-3p, hsa-miR-1290, hsa-miR-410-3p, hsa-miR-3692-3p, hsa-miR-186-3p, hsa-miR-603, hsa-miR-545-3p, hsa-miR-454-3p, hsa-miR-548h-5p, hsa-miR-499a-3p, hsa-miR-526b-3p, hsa-miR-4295, hsa-miR-151a-3p, hsa-miR-149-3p,
hsa-miR-621, hsa-miR-424-5p, hsa-miR-4724-3p, hsa-miR-542-3p, hsa-miR-3152-3p, hsa-miR-3613-3p, hsa-miR-145-3p, hsa-miR-1268b, hsa-miR-375-3p, hsa-miR-337-3p, hsa-miR-301a-3p, hsa-miR-2115-3p, hsa-miR-6500-3p, hsa-miR-377-3p, hsa-miR-340-5p, hsa-miR-665, hsa-miR-4429, hsa-miR-28-3p, hsa-miR-449c-5p, hsa-miR-1268a, hsa-miR-376c-3p, hsa-miR-5684, hsa-miR-323b-5p, hsa-miR-548ai, hsa-miR-135b-5p,
hsa-miR-1224-3p, hsa-miR-590-3p, hsa-miR-544b, hsa-miR-141-3p, hsa-miR-5195-3p, hsa-miR-744-3p, hsa-miR-3672, hsa-miR-4699-3p, hsa-miR-5000-3p, hsa-miR-130b-3p, hsa-miR-4446-3p, hsa-miR-570-5p, hsa-miR-24-2-5p, hsa-miR-106a-3p, hsa-miR-539-3p, hsa-miR-34b-3p, hsa-miR-3119, hsa-miR-296-3p, hsa-miR-502-5p, hsa-miR-761, hsa-miR-320c, hsa-miR-490-3p, hsa-miR-4476, hsa-miR-4728-3p
